Organism: Mus musculus
Source: MSigDB 2026.2.Mm, Mammalian Phenotype Ontology

Members (7):
Ifnb1 Cxcr5 Tnfrsf13b Nfkb2 Tnf Nkx2-3 Map3k14

Gene set: MP_ABNORMAL_SPLEEN_PRIMARY_B_FOLLICLE_MORPHOLOGY
any structural anomaly of the nodules of small undifferentiated B lymphocytes and follicular dendritic cells located in the spleen white pulp
Exact source: MP:0008471
